ANO1 (Homo sapiens): relations recorded in MSigDB transcription factor motif sets

ANO1 has its expression controlled by ATF2; CEBPA; HLF; MEF2A; NFIL3; PITX2.